Structure: V2R.papp
Species: Caenorhabditis elegans
Database: Alliance of Genome Resources curated wild-type expression
Description: post-embryonic cell of pedigree V2R.papp
Identifier: WBbt:0007414
Parent terms: is a post-embryonic cell

Genes expressed here (1):
- lin-42 (PAS domain-containing protein;Period protein homolog lin-42): (Nematoda Life Stage, in situ reporter) PMID:10550049
